Organism: Homo sapiens
Source: Comparative Toxicogenomics Database

Marker or mechanism genes (12):
- CACNA1F (calcium voltage-gated channel subunit alpha1 F): OMIM 300071
- GNAT1 (G protein subunit alpha transducin 1): OMIM 616389
- GNB3 (G protein subunit beta 3): OMIM 617024
- GPR179 (G protein-coupled receptor 179): OMIM 614565
- GRM6 (glutamate metabotropic receptor 6): OMIM 257270
- LRIT3 (leucine rich repeat, Ig-like and transmembrane domains 3): OMIM 615058
- NYX (nyctalopin): OMIM 310500
- PDE6B (phosphodiesterase 6B): PMID 8075643
- RHO (rhodopsin): PMID 8358437
- SAG (S-antigen visual arrestin): PMID 7670478
- SLC24A1 (solute carrier family 24 member 1): OMIM 613830
- TRPM1 (transient receptor potential cation channel subfamily M member 1): OMIM 613216

Disease: Night blindness, congenital stationary
Identifier: MESH:C536122
